Gout
Homo sapiens, Comparative Toxicogenomics Database

Identifier: MESH:D006073

Marker or mechanism genes (9):
- TGFB1 (transforming growth factor beta 1): PMID 36850003
- ALDH16A1 (aldehyde dehydrogenase 16 family member A1): PMID 21983786
- SLC2A9 (solute carrier family 2 member 9): PMID 18327256, 18327257
- XDH (xanthine dehydrogenase): PMID 29071757
- IL1B (interleukin 1 beta): PMID 26462562
- ABCG2 (ATP binding cassette subfamily G member 2 (JR blood group)): PMID 21821808, 31578528
- CD14 (CD14 molecule): PMID 26462562
- ALPK1 (alpha kinase 1): PMID 27542954
- CARD8 (caspase recruitment domain family member 8): PMID 26462562

Therapeutic target genes (1):
- IL1RN (interleukin 1 receptor antagonist): PMID 18403674
